Organism: Homo sapiens
Source: Probes & Drugs

Targets (8):
- ALDH1A1 (aldehyde dehydrogenase 1 family member A1): biochemical pActivity 4.65
- AMPC: biochemical pActivity 6.2
- FBXO3 (F-box protein 3): biochemical pActivity 4.85
- FFP: biochemical pActivity 4.1
- GAA (alpha glucosidase): biochemical pActivity 4.55
- KDM4E (lysine demethylase 4E): biochemical pActivity 5.8
- MAPT (microtubule associated protein tau): biochemical pActivity 5.0
- RORC (RAR related orphan receptor C): biochemical pActivity 4.55

Compound: PD227637
